# hermaphrodite genitalia development (GO:0040035)

Organism: Caenorhabditis elegans
Source: WormEnrichr library GO Biological Process AutoRIF
Set type: genes linked to the term through PubMed papers that mention both

Genes (214):
ark-1, ash-2, bar-1, blmp-1, ccf-1, ccr-4, cdc-25.1, cdc-25.2, cdc-25.3, cdc-48.1, cdk-1, ced-10, ced-3, ced-4, ced-9, cgh-1, clk-2, cog-1, cpb-3, cyb-3, cye-1, cyn-4, daf-12, daf-2, daf-7,
daf-9, daz-1, dbl-1, dop-2, dop-3, dpy-22, dpy-26, dpy-27, dpy-3, dpy-30, dpy-5, dre-1, egl-1, egl-13, egl-15, egl-17, egl-18, egl-19, egl-20, egl-26, egl-30, egl-38, egl-43, egl-5, elt-7,
eri-1, F15E6.3, fbf-1, fbf-2, fem-1, fem-2, fem-3, fog-1, fog-2, fog-3, folt-1, fos-1, ftt-2, gar-3, gas-1, gld-1, gld-2, gld-3, gld-4, glh-1, glh-2, glp-1, glp-4, gly-12, gly-13,
gly-14, goa-1, gpa-7, gsp-1, gsp-3, gsp-4, her-1, him-4, him-8, his-24, hop-1, ina-1, isp-1, ksr-1, lag-2, let-23, let-355, let-60, let-711, lig-4, lin-1, lin-11, lin-12, lin-14, lin-17,
lin-18, lin-25, lin-26, lin-28, lin-29, lin-3, lin-31, lin-35, lin-39, lin-45, lip-1, mab-23, mab-3, mab-5, mab-9, mdf-1, mdf-2, mek-2, mel-46, mep-1, mes-1, mes-2, mes-3, mes-4, mes-6,
mev-1, mig-14, mig-15, mig-38, mog-1, mog-3, mog-4, mog-5, mpk-1, mup-2, nath-10, nck-1, nhr-6, panl-2, par-5, parn-1, parn-2, pat-10, pat-2, pax-2, pgl-1, pgl-3, pha-4, puf-8, rbr-2,
rme-2, rrf-3, sax-3, sdc-2, sdc-3, sec-61.G, sel-1, sel-10, sel-11, sel-12, sel-9, sem-4, sem-5, set-2, sfa-1, sir-2.1, sos-1, spe-11, spe-12, spe-19, spe-27, spe-29, spe-4, spe-44, spe-8,
spe-9, sqv-1, sqv-8, sur-2, swm-1, sygl-1, tln-1, tra-1, tra-2, tra-3, try-5, unc-1, unc-129, unc-13, unc-14, unc-32, unc-33, unc-44, unc-5, unc-51, unc-52, unc-53, unc-6, unc-71, unc-73,
unc-75, vab-3, vbh-1, vha-1, vha-11, vha-4, vha-5, vha-6, vha-7, wdr-5.1, wdr-5.2, wee-1.3, wrm-1, zmp-1
